Musculoskeletal system disease
Homo sapiens, Enrichr library Jensen DISEASES

Set type: genes associated with a disease
Resource: http://diseases.jensenlab.org/

Genes (10):
- C6orf15 (chromosome 6 open reading frame 15)
- CCR3 (C-C motif chemokine receptor 3)
- ERAP1 (endoplasmic reticulum aminopeptidase 1)
- HLA-B (major histocompatibility complex, class I, B)
- IL10 (interleukin 10)
- IL12A (interleukin 12A)
- IL23R (interleukin 23 receptor)
- PSORS1C1 (psoriasis susceptibility 1 candidate 1)
- STAT4 (signal transducer and activator of transcription 4)
- TFCP2L1 (transcription factor CP2 like 1)
